# regulation of sensory perception of pain

Organism: Macaca mulatta
Source: Gene Ontology annotations
Aspect: biological process
Evidence codes: IBA biological aspect of ancestor; IEA electronic annotation; ISS sequence or structural similarity

Any process that modulates the frequency, rate or extent of the sensory perception of pain, the series of events required for an organism to receive a painful stimulus, convert it to a molecular signal, and recognize and characterize the signal.

Genes annotated directly (7):
- ACP3 (acid phosphatase 3): involved in, IBA; IEA
- CCL3 (chemokine (C-C motif) ligand 3): involved in, ISS
- OPRPN (opiorphin prepropeptide): involved in, IBA; IEA
- PIRT (phosphoinositide interacting regulator of transient receptor potential channels): involved in, IBA
- SMR3A (submaxillary gland androgen regulated protein 3A): involved in, IBA
- SMR3B (submaxillary gland androgen regulated protein 3B): involved in, IBA
- TMEM100 (transmembrane protein 100): involved in, IBA; IEA

Genes annotated directly: involved in, IEA (6):
ADORA1, FABP5, GPR171, GRM1, MGLL, ZFHX2

Further genes annotated to more specific terms (2):
- ATPSCKMT (ATP synthase c subunit lysine N-methyltransferase)
- MRGPRX1 (MAS-related GPR, member X1)

Identifier: GO:0051930
Parent terms: is a regulation of sensory perception
Regulates: regulates sensory perception of pain
Child terms with annotated genes: negative regulation of sensory perception of pain (1); positive regulation of sensory perception of pain (1)
